Gene set: Skin Wrinkling
Species: Homo sapiens
Database: Harmonizome dataset DisGeNET Gene-Phenotype Associations
Link: https://www.disgenet.org/browser/0/1/0/C0037301
Set type: phenotype
Association: gene-phenotype associations curated from genetic association studies
Measurement: genetic association by data aggregation from genome-wide association and other genetic association studies

Genes (12):
ALDH18A1, COG5, EFEMP2, ELN, FBLN5, KCNJ6, LMNA, LTBP4, PIK3R1, POLR3A, SLC25A24, TALDO1
